Organism: Mus musculus
Source: TFLink, small- and large-scale evidence

Targets (1):
Ihh

Transcription factor: Tle5 (TLE family member 5, transcriptional modulator)
